Organism: Homo sapiens
Source: Harmonizome dataset CTD Gene-Chemical Interactions
Set type: chemical
Association: gene-chemical associations by manual literature curation
Measurement: association by literature curation

Genes (18):
CD86, CDKN1A, CDKN2A, CREB1, HLA-DPB1, HLA-DPB2, HLA-DRB1, ICAM1, IFNG, IL18, JUN, JUNB, MYC, NFKB1, RUNX1, TAT, TNF, TP53

Set: beryllium sulfate
A metal sulfate in which the metal is beryllium (in the +2 oxidation state) and the ratio of beryllium to sulfate is 1:1. (Chemical Entities of Biological Interest Ontology, CHEBI_53473)
Link: http://ctdbase.org/detail.go?type=chem&acc=C020711
